# stereocilia ankle link complex

Organism: Danio rerio
Source: Gene Ontology annotations
Aspect: cellular component
Evidence codes: IBA biological aspect of ancestor

A complex of proteins that connect growing stereocilia in developing cochlear hair cells, composed of Vlgr1, usherin, vezatin, and whirlin.

Genes annotated directly (1):
- pdzd7b (PDZ domain containing 7b): part of, IBA

Identifier: GO:0002142
Parent terms: is a protein-containing complex; part of stereocilia ankle link
